Gene list: NON RARE IN EUROPE: FG syndrome phenotypic spectrum ORPHA:323
Species: Homo sapiens
Database: Enrichr library Orphanet Augmented 2021
Set type: genes associated with a disease
Resource: http://www.orphadata.org/

Genes (104):
- HUWE1 (HECT, UBA and WWE domain containing E3 ubiquitin protein ligase 1)
- UGGT1 (UDP-glucose glycoprotein glucosyltransferase 1)
- ANKRD17 (ankyrin repeat domain 17)
- EIF3A (eukaryotic translation initiation factor 3 subunit A)
- MED14 (mediator complex subunit 14)
- SMARCC1 (SWI/SNF related BAF chromatin remodeling complex subunit C1)
- NUP205 (nucleoporin 205)
- SMARCAD1 (SNF2 related chromatin remodeling ATPase with DExD box 1)
- CHML (CHM like Rab escort protein)
- KPNB1 (karyopherin subunit beta 1)
- ATP11C (ATPase phospholipid transporting 11C (ATP11C blood group))
- TNRC6A (trinucleotide repeat containing adaptor 6A)
- CENPE (centromere protein E)
- ICE1 (interactor of little elongation complex ELL subunit 1)
- CHD8 (chromodomain helicase DNA binding protein 8)
- TAF1 (TATA-box binding protein associated factor 1)
- HEATR1 (HEAT repeat containing 1)
- THOC2 (THO complex subunit 2)
- SNRNP200 (small nuclear ribonucleoprotein U5 subunit 200)
- XPO1 (exportin 1)
- RBM25 (RNA binding motif protein 25)
- SFPQ (splicing factor proline and glutamine rich)
- KHDRBS1 (KH RNA binding domain containing, signal transduction associated 1)
- UBXN7 (UBX domain protein 7)
- TPR (translocated promoter region, nuclear basket protein)
- CASK (calcium/calmodulin dependent serine protein kinase)
- POLA1 (DNA polymerase alpha 1, catalytic subunit)
- TCERG1 (transcription elongation regulator 1)
- RBM26 (RNA binding motif protein 26)
- ACIN1 (apoptotic chromatin condensation inducer 1)
- YEATS2 (YEATS domain containing 2)
- ADNP (activity dependent neuroprotector homeobox)
- FMR1 (fragile X messenger ribonucleoprotein 1)
- CDK12 (cyclin dependent kinase 12)
- UPF3B (UPF3B regulator of nonsense mediated mRNA decay)
- PRPF40A (pre-mRNA processing factor 40A)
- CNOT6 (CCR4-NOT transcription complex subunit 6)
- ZNF280C (zinc finger protein 280C)
- DDX46 (DEAD-box helicase 46)
- TRRAP (transformation/transcription domain associated protein)
- UBR5 (ubiquitin protein ligase E3 component n-recognin 5)
- USP7 (ubiquitin specific peptidase 7)
- NIPBL (NIPBL cohesin loading factor)
- MSH6 (mutS homolog 6)
- BPTF (bromodomain PHD finger transcription factor)
- RFX7 (regulatory factor X7)
- DHX36 (DEAH-box helicase 36)
- NUP153 (nucleoporin 153)
- PRKDC (protein kinase, DNA-activated, catalytic subunit)
- HNRNPU (heterogeneous nuclear ribonucleoprotein U)
- SUPT16H (SPT16 homolog, facilitates chromatin remodeling subunit)
- CCAR1 (cell division cycle and apoptosis regulator 1)
- SON (SON DNA and RNA binding protein)
- CNOT1 (CCR4-NOT transcription complex subunit 1)
- TCF20 (transcription factor 20)
- RALGAPB (Ral GTPase activating protein non-catalytic subunit beta)
- BRWD3 (bromodomain and WD repeat domain containing 3)
- ILF3 (interleukin enhancer binding factor 3)
- CAPRIN1 (cell cycle associated protein 1)
- USP9X (ubiquitin specific peptidase 9 X-linked)
- PAXBP1 (PAX3 and PAX7 binding protein 1)
- YLPM1 (YLP motif containing 1)
- HNRNPH1 (heterogeneous nuclear ribonucleoprotein H1)
- SMC3 (structural maintenance of chromosomes 3)
- PHF6 (PHD finger protein 6)
- GPATCH8 (G-patch domain containing 8)
- BAZ1B (bromodomain adjacent to zinc finger domain 1B)
- NUP160 (nucleoporin 160)
- SMARCA5 (SNF2 related chromatin remodeling ATPase 5)
- MIB1 (MIB E3 ubiquitin protein ligase 1)
- MED1 (mediator complex subunit 1)
- CKAP5 (cytoskeleton associated protein 5)
- AHCTF1 (AT-hook containing transcription factor 1)
- TOPBP1 (DNA topoisomerase II binding protein 1)
- RBM12 (RNA binding motif protein 12)
- DDX3X (DEAD-box helicase 3 X-linked)
- DROSHA (drosha ribonuclease III)
- PRRC2C (proline rich coiled-coil 2C)
- PNN (pinin, desmosome associated protein)
- KIAA0753 (KIAA0753)
- TXLNG (taxilin gamma)
- ZMYM4 (zinc finger MYM-type containing 4)
- U2SURP (U2 snRNP associated SURP domain containing)
- ALMS1 (ALMS1 centrosome and basal body associated protein)
- TNPO1 (transportin 1)
- FLNA (filamin A)
- USP34 (ubiquitin specific peptidase 34)
- CUL4B (cullin 4B)
- TASOR2 (transcription activation suppressor family member 2)
- NONO (non-POU domain containing octamer binding)
- DDX42 (DEAD-box helicase 42)
- SMC6 (structural maintenance of chromosomes 6)
- HNRNPR (heterogeneous nuclear ribonucleoprotein R)
- DHX9 (DExH-box helicase 9)
- PLEKHA8 (pleckstrin homology domain containing A8)
- PRPF8 (pre-mRNA processing factor 8)
- SMC1A (structural maintenance of chromosomes 1A)
- PRP4K (pre-mRNA processing factor kinase PRP4K)
- HAUS6 (HAUS augmin like complex subunit 6)
- CHD4 (chromodomain helicase DNA binding protein 4)
- PDS5A (PDS5 cohesin associated factor A)
- RANBP2 (RAN binding protein 2)
- QSER1 (glutamine and serine rich 1)
- SETD5 (SET domain containing 5)
